Fibrocartilaginous embolism
Homo sapiens, Enrichr library Rare Diseases AutoRIF ARCHS4 Predictions

Set type: genes associated with a disease
Resource: https://amp.pharm.mssm.edu/geneshot/

Genes (200):
A1BG A1CF A2M AADAC ABCB11 ABCB4 ABCC2 ABCC6 ABCG5 ABCG8 ACOT12 ACOX2 ACSM2A ACSM2B ACSM5 ADH1A ADH1B ADH1C ADH4 ADH6 AFM AGT AGXT AGXT2 AHSG
AKR1C4 ALB ALDH4A1 AMBP AMDHD1 ANG ANGPTL3 AOX1 APCS APOA2 APOA5 APOB APOC1 APOC2 APOC3 APOC4-APOC2 APOF APOH APOM ARG1 ASGR1 ASGR2 ATRN BAAT BHMT2
C1R C1RL C1S C2 C2orf72 C3 C3P1 C4A C4B C4BPA C4B_2 C5 C8A C8B C9 CES1 CFB CFH CFHR1 CFHR2 CFHR3 CFHR4 CFHR5 CFI CP
CPB2 CYP11A1 CYP11B1 CYP17A1 CYP21A2 CYP2C8 CYP2C9 CYP2D6 CYP2E1 CYP4A11 CYP4A22 CYP8B1 DPYS EHHADH EPHX1 F11 F12 F13B F2 F5 F7 F9 FCN2 FGA FGB
FGG FGL1 FMO3 FMO5 FTCD G6PC1 GCKR GJB1 GLYAT GLYCTK GNMT GYS2 H6PD HAO1 HAO2 HGD HGFAC HNF4A HP HPD HPN HPR HPX HRG HSD17B6
HSD3B2 HYAL1 INHBC ITIH1 ITIH2 ITIH3 ITIH4 KNG1 LPA MASP2 MAT1A MBL2 MLXIPL MST1 MST1P2 MTND4P20 NR1H4 NR1I2 NR5A1 ORM1 ORM2 OTC PAH PGLYRP2 PIPOX
PLG PLGLB2 PON1 POR PROC PRODH2 PROS1 RARRES2 RGN RP4-608O15.3 RP5-966M1.6 SAA4 SARDH SCARB1 SDS SEC16B SELENOP SEMA4G SERPINA1 SERPINA11 SERPINA3 SERPINA4 SERPINA5 SERPINA7 SERPINC1
SERPIND1 SERPINF2 SERPING1 SLC13A5 SLC22A1 SLC22A7 SLC25A47 SLC2A2 SLC38A3 SLC39A14 SLCO1B1 SLCO2B1 SULT2A1 TAT TDO2 TF TFR2 TMPRSS6 TMT1A UGT1A4 UGT2B10 UGT2B4 UGT2B7 UROC1 VTN
